# Carcinoma of extrahepatic bile duct

Organism: Homo sapiens
Source: Enrichr library DisGeNET
Set type: genes associated with a disease
Resource: https://www.disgenet.org

Genes (18):
APC CCND1 CDKN1B CIB1 ERCC1 F2RL1 HK2 MGMT MIB1 MKI67 MLH1 MSH2 MSLN MUC1 MUC2 MUC4 PTGS2 TP53
